# Adrenomyeloneuropathy ORPHA:139399

Organism: Homo sapiens
Source: Enrichr library Orphanet Augmented 2021
Set type: genes associated with a disease
Resource: http://www.orphadata.org/

Genes (101):
- HSF1 (heat shock transcription factor 1)
- ABHD16B (abhydrolase domain containing 16B)
- RARA (retinoic acid receptor alpha)
- CORO1B (coronin 1B)
- NAGLU (N-acetyl-alpha-glucosaminidase)
- FURIN (furin, paired basic amino acid cleaving enzyme)
- OGFR (opioid growth factor receptor)
- RPUSD1 (RNA pseudouridine synthase domain containing 1)
- GRINA (glutamate ionotropic receptor NMDA type subunit associated protein 1)
- GLI4 (GLI family zinc finger 4)
- ZGPAT (zinc finger CCCH-type and G-patch domain containing)
- SLC38A10 (solute carrier family 38 member 10)
- SELENOO (selenoprotein O)
- ARAF (A-Raf proto-oncogene, serine/threonine kinase)
- NCLN (nicalin)
- FLII (FLII actin remodeling protein)
- HS1BP3 (HCLS1 binding protein 3)
- TMEM259 (transmembrane protein 259)
- TMUB1 (transmembrane and ubiquitin like domain containing 1)
- TCIRG1 (T cell immune regulator 1, ATPase H+ transporting V0 subunit a3)
- TWF2 (twinfilin actin binding protein 2)
- ATP13A1 (ATPase 13A1)
- GPAA1 (glycosylphosphatidylinositol anchor attachment 1)
- PDLIM7 (PDZ and LIM domain 7)
- SPNS1 (SPNS lysolipid transporter 1, lysophospholipid)
- CLCN7 (Cl-/H+ antiporter 7)
- ZC3H3 (zinc finger CCCH-type containing 3)
- ZBTB45 (zinc finger and BTB domain containing 45)
- MPG (N-methylpurine DNA glycosylase)
- MAP3K11 (mitogen-activated protein kinase kinase kinase 11)
- ARSA (arylsulfatase A)
- FAM174C (family with sequence similarity 174 member C)
- ZNF787 (zinc finger protein 787)
- NDOR1 (NADPH dependent diflavin oxidoreductase 1)
- BCKDK (branched chain keto acid dehydrogenase kinase)
- G6PD (glucose-6-phosphate dehydrogenase)
- AMDHD2 (amidohydrolase domain containing 2)
- AKT1 (AKT serine/threonine kinase 1)
- TP53I13 (tumor protein p53 inducible protein 13)
- GRN (granulin precursor)
- PKN1 (protein kinase N1)
- PNPLA2 (patatin like domain 2, triacylglycerol lipase)
- PGAP6 (post-GPI attachment to proteins 6)
- PNPLA6 (patatin like domain 6, lysophospholipase)
- SLC4A2 (solute carrier family 4 member 2)
- CPTP (ceramide-1-phosphate transfer protein)
- ZNF524 (zinc finger protein 524)
- MAP2K2 (mitogen-activated protein kinase kinase 2)
- SHARPIN (SHANK associated RH domain interactor)
- EML3 (EMAP like 3)
- SIRT6 (sirtuin 6)
- SHKBP1 (SH3KBP1 binding protein 1)
- RNPEPL1 (arginyl aminopeptidase like 1)
- WDR81 (WD repeat domain 81)
- ZNF628 (zinc finger protein 628)
- ABCD1 (ATP binding cassette subfamily D member 1)
- CHPF2 (chondroitin polymerizing factor 2)
- SCYL1 (SCY1 like pseudokinase 1)
- PRKCSH (PRKCSH beta subunit of glucosidase II)
- NADK (NAD kinase)
- TRABD (TraB domain containing)
- SLC10A3 (solute carrier family 10 member 3)
- TEKTIP1 (tektin bundle interacting protein 1)
- FPGS (folylpolyglutamate synthase)
- IKBKG (inhibitor of nuclear factor kappa B kinase regulatory subunit gamma)
- CCDC22 (CCC complex scaffolding subunit CCDC22)
- DPP9 (dipeptidyl peptidase 9)
- DCAF15 (DDB1 and CUL4 associated factor 15)
- SDF4 (stromal cell derived factor 4)
- HDAC10 (histone deacetylase 10)
- FAAP100 (FA core complex associated protein 100)
- GALK1 (galactokinase 1)
- SBNO2 (strawberry notch homolog 2)
- ARHGDIA (Rho GDP dissociation inhibitor alpha)
- MAN2B1 (mannosidase alpha class 2B member 1)
- ARAP1 (ArfGAP with RhoGAP domain, ankyrin repeat and PH domain 1)
- RPS6KA4 (ribosomal protein S6 kinase A4)
- SLC38A12 (solute carrier family 38 member 12)
- HPS6 (HPS6 biogenesis of lysosomal organelles complex 2 subunit 3)
- AGPAT2 (1-acylglycerol-3-phosphate O-acyltransferase 2)
- LMF2 (lipase maturation factor 2)
- NUCB1 (nucleobindin 1)
- GAA (alpha glucosidase)
- ZBTB7B (zinc finger and BTB domain containing 7B)
- PCNX3 (pecanex 3)
- ZDHHC12 (zDHHC palmitoyltransferase 12)
- GNB2 (G protein subunit beta 2)
- PPP6R1 (protein phosphatase 6 regulatory subunit 1)
- HMG20B (high mobility group 20B)
- DNASE1L1 (deoxyribonuclease 1 like 1)
- MFSD12 (major facilitator superfamily domain containing 12)
- IMPDH1 (inosine monophosphate dehydrogenase 1)
- SIPA1 (signal-induced proliferation-associated 1)
- UNC93B1 (unc-93B1 regulator of TLR signaling)
- PGLS (6-phosphogluconolactonase)
- ZNF865 (zinc finger protein 865)
- FBXW5 (F-box and WD repeat domain containing 5)
- ZYX (zyxin)
- CTDSP1 (CTD small phosphatase 1)
- INPPL1 (inositol polyphosphate phosphatase like 1)
- RBM42 (RNA binding motif protein 42)
